microRNA set: I band (GO:0031674)
Species: Mus musculus
Database: miEAA, GO Annotations indirect mature

microRNAs (10):
mmu-miR-501-5p, mmu-miR-324-3p, mmu-miR-5107-5p, mmu-miR-124-3p, mmu-miR-758-3p, mmu-miR-297a-5p, mmu-miR-590-3p, mmu-miR-363-5p, mmu-miR-335-3p, mmu-miR-15a-5p
